# ciliopathy

Organism: Mus musculus
Source: Alliance of Genome Resources disease annotations
Evidence codes: IEA electronic annotation; TAS traceable author statement

A syndrome associated with mutations encoding defective proteins, which result in either abnormal function formation or function of cilia.

Associated genes (42):
- Wdr11 (WD repeat domain 11): implicated, TAS (Wdr11<Gt(Ayu21-KBW205)Imeg>) PMID:29263200
- 4933427D14Rik (RIKEN cDNA 4933427D14 gene): implicated via orthology, IEA based on si:dkey-243i1.1 (Dre)
- Ift57 (intraflagellar transport 57): implicated via orthology, IEA based on che-13 (Cel)
- Pkd2 (polycystin 2, transient receptor potential cation channel): implicated via orthology, IEA based on pkd2 (Dre)
- Tmem67 (transmembrane protein 67): implicated via orthology, IEA based on tmem67 (Dre)
- Bbs5 (Bardet-Biedl syndrome 5): implicated via orthology, IEA based on bbs-5 (Cel)
- Mkks (McKusick-Kaufman syndrome): implicated via orthology, IEA based on mkks (Dre)
- Cc2d2b (coiled-coil and C2 domain containing 2B): implicated via orthology, IEA based on mks-6 (Cel)
- Cox5a (cytochrome c oxidase subunit 5A): implicated via orthology, IEA based on cox5aa (Dre)
- Rpgrip1l (Rpgrip1-like): implicated via orthology, IEA based on mks-5 (Cel)
- Arl6 (ADP-ribosylation factor-like 6): implicated via orthology, IEA based on arl-6 (Cel)
- Prkg1 (protein kinase, cGMP-dependent, type I): implicated via orthology, IEA based on egl-4 (Cel)
- Wdr19 (WD repeat domain 19): implicated, TAS (Wdr19<twto>) PMID:22228095
- Spry2 (sprouty RTK signaling antagonist 2): implicated, TAS (Spry2<tm1.1Mrt>) PMID:34423857
- Plk4 (polo like kinase 4): implicated via orthology, IEA based on plk4 (Dre)
- Sclt1 (sodium channel and clathrin linker 1): implicated, TAS (Sclt1<Tg(CAG-sb10)1Dla>) PMID:28486600
- Rpgrip1 (retinitis pigmentosa GTPase regulator interacting protein 1): implicated via orthology, IEA based on mks-5 (Cel)
- Ttc8 (tetratricopeptide repeat domain 8): implicated via orthology, IEA based on bbs-8 (Cel), ttc8 (Dre)
- Kif7 (kinesin family member 7): implicated, TAS (Kif7<b2b2254Clo>)
- Dnai4 (dynein axonemal intermediate chain 4): implicated via orthology, IEA based on dnai4 (Dre)
- Bbs4 (Bardet-Biedl syndrome 4): implicated via orthology, IEA based on bbs4 (Dre)
- Vangl2 (VANGL planar cell polarity 2): implicated via orthology, IEA based on vangl2 (Dre)
- Ift80 (intraflagellar transport 80): implicated via orthology, IEA based on ift80 (Dre)
- Togaram1 (TOG array regulator of axonemal microtubules 1): implicated via orthology, IEA based on che-12 (Cel)
- Tulp3 (TUB like protein 3): implicated via orthology, IEA based on tulp3 (Dre)
- Cc2d2a (coiled-coil and C2 domain containing 2A): implicated via orthology, IEA based on mks-6 (Cel)
- Rab28 (RAB28, member RAS oncogene family): implicated via orthology, IEA based on rab-28 (Cel)
- Nphp4 (nephronophthisis 4 (juvenile) homolog (human)): implicated via orthology, IEA based on nphp-4 (Cel)
- Nherf1 (NHERF family PDZ scaffold protein 1): implicated via orthology, IEA based on nherf1a (Dre)
- Map4k2 (mitogen-activated protein kinase kinase kinase kinase 2): implicated via orthology, IEA based on gck-2 (Cel)
- Map4k3 (mitogen-activated protein kinase kinase kinase kinase 3): implicated via orthology, IEA based on gck-2 (Cel)
- Map4k1 (mitogen-activated protein kinase kinase kinase kinase 1): implicated via orthology, IEA based on gck-2 (Cel)
- B9d1 (B9 protein domain 1): implicated via orthology, IEA based on mksr-1 (Cel)
- Mks1 (MKS transition zone complex subunit 1): implicated via orthology, IEA based on mks-1 (Cel), mks1 (Dre)
- Map4k5 (mitogen-activated protein kinase kinase kinase kinase 5): implicated via orthology, IEA based on gck-2 (Cel)
- Fuz (fuzzy planar cell polarity protein): implicated, TAS (Fuz<Gt(OSTGST001398)Lex>) PMID:23806618
- Invs (inversin): implicated via orthology, IEA based on invs (Dre)
- Togaram2 (TOG array regulator of axonemal microtubules 2): implicated via orthology, IEA based on che-12 (Cel)
- Cep290 (centrosomal protein 290): implicated via orthology, IEA based on cep290 (Dre)
- Cc2d1a (coiled-coil and C2 domain containing 1A): implicated via orthology, IEA based on cc2d1a (Dre)
- Rpgr (retinitis pigmentosa GTPase regulator): implicated via orthology, IEA based on RPGR (Hsa)
- B9d2 (B9 protein domain 2): implicated via orthology, IEA based on mksr-2 (Cel)

Further genes annotated to more specific terms (133):
- 2700049A03Rik (RIKEN cDNA 2700049A03 gene)
- Ahi1 (Abelson helper integration site 1)
- Alms1 (ALMS1, centrosome and basal body associated)
- Angpt2 (angiopoietin 2)
- Ap1b1 (adaptor protein complex AP-1, beta 1 subunit)
- Arl13b (ADP-ribosylation factor-like 13B)
- Arl3 (ADP-ribosylation factor-like 3)
- Armc9 (armadillo repeat containing 9)
- b2b1146Clo
- b2b1200Clo
- b2b1519Clo
- b2b1700Clo
- b2b1929Clo
- b2b2025Clo
- b2b2059Clo
- b2b227Clo
- b2b2350Clo
- Bbip1 (BBSome interacting protein 1)
- Bbs1 (Bardet-Biedl syndrome 1)
- Bbs10 (Bardet-Biedl syndrome 10)
- Bbs12 (Bardet-Biedl syndrome 12)
- Bbs2 (Bardet-Biedl syndrome 2)
- Bbs7 (Bardet-Biedl syndrome 7)
- Bbs9 (Bardet-Biedl syndrome 9)
- bpck
- Brwd1 (bromodomain and WD repeat domain containing 1)
- Cby1 (chibby family member 1, beta catenin antagonist)
- Ccdc28b (coiled coil domain containing 28B)
- Ccdc39 (coiled-coil domain containing 39)
- Ccdc40 (coiled-coil domain containing 40)
- Ccno (cyclin O)
- Cct5 (chaperonin containing TCP1 subunit 5)
- Cenpf (centromere protein F)
- Cep104 (centrosomal protein 104)
- Cep120 (centrosomal protein 120)
- Cep131 (centrosomal protein 131)
- Cep41 (centrosomal protein 41)
- Cep55 (centrosomal protein 55)
- Cfap221 (cilia and flagella associated protein 221)
- Cfap298 (cilia and flagella associate protien 298)
- Cfap300 (cilia and flagella associated protein 300)
- Cfap418 (cilia and flagella associated protein 418)
- Cfap54 (cilia and flagella associated protein 54)
- Cfap74 (cilia and flagella associated protein 74)
- Ciroz (ciliated left-right organizer protein containing ZP-N domains)
- Clxn (calaxin)
- Cplane1 (ciliogenesis and planar polarity effector 1)
- Cspp1 (centrosome and spindle pole associated protein 1)
- Daw1 (dynein assembly factor with WDR repeat domains 1)
- Dnaaf1 (dynein, axonemal assembly factor 1)
- Dnaaf11 (dynein axonemal assembly factor 11)
- Dnaaf19 (dynein axonemal assembly factor 19)
- Dnaaf2 (dynein, axonemal assembly factor 2)
- Dnaaf3 (dynein, axonemal assembly factor 3)
- Dnaaf4 (dynein axonemal assembly factor 4)
- Dnaaf5 (dynein, axonemal assembly factor 5)
- Dnaaf6 (dynein axonemal assembly factor 6)
- Dnaaf6rt (dynein axonemal assembly factor 6, retrotransposed)
- Dnah1 (dynein, axonemal, heavy chain 1)
- Dnah11 (dynein, axonemal, heavy chain 11)
- Dnah5 (dynein, axonemal, heavy chain 5)
- Dnah7a (dynein, axonemal, heavy chain 7A)
- Dnah7b (dynein, axonemal, heavy chain 7B)
- Dnah7c (dynein, axonemal, heavy chain 7C)
- Dnah9 (dynein, axonemal, heavy chain 9)
- Dnai1 (dynein axonemal intermediate chain 1)
- Dnai2 (dynein axonemal intermediate chain 2)
- Dnajb13 (DnaJ heat shock protein family (Hsp40) member B13)
- Dnal1 (dynein, axonemal, light chain 1)
- Dpcd (deleted in primary ciliary dyskinesia)
- Drc1 (dynein regulatory complex subunit 1)
- Drc2 (dynein regulatory complex subunit 2)
- Drc4 (dynein regulatory complex subunit 4)
- Fam149b (family with sequence similarity 149, member B)
- Foxj1 (forkhead box J1)
- Gas2l2 (growth arrest-specific 2 like 2)
- Hydin (HYDIN, axonemal central pair apparatus protein)
- Ift172 (intraflagellar transport 172)
- Ift27 (intraflagellar transport 27)
- Ift74 (intraflagellar transport 74)
- Inpp5e (inositol polyphosphate-5-phosphatase E)
- Katnip (katanin interacting protein)
- Kif14 (kinesin family member 14)
- Lrrc56 (leucine rich repeat containing 56)
- Lztfl1 (leucine zipper transcription factor-like 1)
- Mbl2 (mannose-binding lectin (protein C) 2)
- Mcidas (multiciliate differentiation and DNA synthesis associated cell cycle protein)
- Nek10 (NIMA (never in mitosis gene a)- related kinase 10)
- Nme5 (NME/NM23 family member 5)
- Nme8 (NME/NM23 family member 8)
- Nphp1 (nephronophthisis 1 (juvenile) homolog (human))
- Nphp3 (nephronophthisis 3 (adolescent))
- Odad1 (outer dynein arm docking complex subunit 1)
- Odad2 (outer dynein arm docking complex subunit 2)
- Odad3 (outer dynein arm docking complex subunit 3)
- Odad4 (outer dynein arm complex subunit 4)
- Ofd1 (OFD1, centriole and centriolar satellite protein)
- Pcsk5 (proprotein convertase subtilisin/kexin type 5)
- Pde6d (phosphodiesterase 6D, cGMP-specific, rod, delta)
- Pibf1 (progesterone immunomodulatory binding factor 1)
- Rsph1 (radial spoke head 1 homolog (Chlamydomonas))
- Rsph3a (radial spoke 3A homolog (Chlamydomonas))
- Rsph3b (radial spoke 3B homolog (Chlamydomonas))
- Rsph4a (radial spoke head 4 homolog A (Chlamydomonas))
- Rsph9 (radial spoke head 9 homolog (Chlamydomonas))
- Scaper (S phase cyclin A-associated protein in the ER)
- Sdccag8 (serologically defined colon cancer antigen 8)
- Slit2 (slit guidance ligand 2)
- Spag1 (sperm associated antigen 1)
- Spef2 (sperm flagellar 2)
- Stk36 (serine/threonine kinase 36)
- Sufu (SUFU negative regulator of hedgehog signaling)
- Tbc1d32 (TBC1 domain family, member 32)
- Tctn1 (tectonic family member 1)
- Tctn2 (tectonic family member 2)
- Tctn3 (tectonic family member 3)
- Tmem107 (transmembrane protein 107)
- Tmem138 (transmembrane protein 138)
- Tmem216 (transmembrane protein 216)
- Tmem218 (transmembrane protein 218)
- Tmem231 (transmembrane protein 231)
- Tmem237 (transmembrane protein 237)
- Trim32 (tripartite motif-containing 32)
- Trp73 (transformation related protein 73)
- Ttc12 (tetratricopeptide repeat domain 12)
- Ttc21b (tetratricopeptide repeat domain 21B)
- Ttll1 (tubulin tyrosine ligase-like 1)
- Tubb4b (tubulin, beta 4B class IVB)
- Txndc15 (thioredoxin domain containing 15)
- Wdpcp (WD repeat containing planar cell polarity effector)
- Zfp423 (zinc finger protein 423)
- Zic1 (zinc finger protein of the cerebellum 1)
- Zmynd10 (zinc finger, MYND domain containing 10)

Identifier: DOID:0060340
Synonyms: ciliopathies
Parent terms: is a monogenic disease; is a syndrome; is a Multiple Abnormalities
Child terms with annotated genes: Alstrom syndrome (1); Joubert syndrome (40); Meckel syndrome (18); Caroli disease (2); Alsahan-Harris syndrome (1); Bardet-Biedl syndrome (29); Ciliary Motility Disorders (79)
